# glucose metabolic process

Organism: Caenorhabditis elegans
Source: Gene Ontology annotations
Aspect: biological process
Evidence codes: IBA biological aspect of ancestor; IDA direct assay; IEA electronic annotation; IMP mutant phenotype; ISS sequence or structural similarity

The chemical reactions and pathways involving glucose, the aldohexose gluco-hexose. D-glucose is dextrorotatory and is sometimes known as dextrose; it is an important source of energy for living organisms and is found free as well as combined in homo- and hetero-oligosaccharides and polysaccharides.

Genes annotated directly (3):
- dhs-21 (L-xylulose reductase): involved in, ISS; IBA
- gspd-1 (Glucose-6-phosphate 1-dehydrogenase): involved in, IEA; IBA
- mcp-1 (GDP-D-glucose phosphorylase 1): involved in, IDA PMID:21507950; IMP PMID:21507950; IBA

Genes annotated directly: involved in, IEA (4):
- gpd-1 (Glyceraldehyde-3-phosphate dehydrogenase 1)
- gpd-2 (Glyceraldehyde-3-phosphate dehydrogenase 2)
- gpd-4 (Glyceraldehyde-3-phosphate dehydrogenase 4)
- gpd-3 (Glyceraldehyde-3-phosphate dehydrogenase 3)

Genes annotated directly: involved in, IBA (6):
C01B4.6, C50D2.7, hxk-1, hxk-2, hxk-3, Y19D10A.16

Further genes annotated to more specific terms (10):
- pyc-1 (Pyruvate carboxylase 1;Pyruvate carboxylase subunit B)
- pck-3 (phosphoenolpyruvate carboxykinase (GTP))
- tpi-1 (Triosephosphate isomerase)
- gpi-1 (Glucose-6-phosphate isomerase)
- ipgm-1 (2,3-bisphosphoglycerate-independent phosphoglycerate mutase)
- pck-2 (Phosphoenolpyruvate carboxykinase)
- pfk-1.1 (ATP-dependent 6-phosphofructokinase 1)
- pfk-1.2 (ATP-dependent 6-phosphofructokinase 2)
- pck-1 (Phosphoenolpyruvate carboxykinase)
- pgk-1 (putative phosphoglycerate kinase)

Identifier: GO:0006006
Synonyms: cellular glucose metabolic process; glucose metabolism
Parent terms: is a hexose metabolic process
Child terms with annotated genes: glucose catabolic process (3); gluconeogenesis (7)
